calcium channel complex
Homo sapiens, Harmonizome dataset GO Cellular Component Annotations 2023

An ion channel complex through which calcium ions pass. (Gene Ontology, GO_0034704)

Link: http://amigo.geneontology.org/amigo/term/GO:0034704
Set type: cellular component
Association: gene-cellular component associations from curated gene annotations
Measurement: association by literature curation

Genes (60):
AKAP6 ATP2A1 CACHD1 CACNA1A CACNA1B CACNA1C CACNA1D CACNA1E CACNA1F CACNA1G CACNA1H CACNA1I CACNA1S CACNA2D1 CACNA2D2 CACNA2D3 CACNA2D4 CACNB1 CACNB2 CACNB3 CACNB4 CACNG3 CACNG6 CACNG7 CACNG8
CALM1 CALM2 CALM3 CASQ2 FKBP1B MCU MCUB MICU1 MICU2 MICU3 ORAI1 PDE4B PDE4D PKD1 PKD1L1 PKD2L1 PRKACA PTPA RYR1 RYR2 RYR3 SCN10A SCN11A SCN1A SCN2A
SCN3A SCN4A SCN5A SCN7A SCN8A SCN9A SMDT1 STAC3 TRPC4 TRPC5
